Drugs and their targets in the Therapeutic Target Database (DSigDB)
Organism: Homo sapiens

Immethridine: agonist of HRH3
CHEMBL180478: inhibitor of HRH3
CHEMBL272131: inhibitor of HRH3
CHEMBL257914: inhibitor of HRH3
CHEMBL78498: antagonist of HRH3
Iodoproxyfan: inhibitor of HRH3
CHEMBL1171443: inhibitor of HRH3
CHEMBL1096517: inhibitor of HRH3
CHEMBL319000: antagonist of HRH3
CHEMBL1098230: inhibitor of HRH3
Proxyfan: antagonist of HRH3
CHEMBL462598: inhibitor of HRH3
CHEMBL14497: inhibitor of HRH3
CHEMBL276804: inhibitor of HRH3
CHEMBL81644: inhibitor of HRH3
CHEMBL257235: inhibitor of HRH3
Pitolisant: inhibitor of HRH3
CHEMBL1097658: inhibitor of HRH3
Aplysamine-1: inhibitor of HRH3
CHEMBL272307: inhibitor of HRH3
CHEMBL78838: inhibitor of HRH3
CHEMBL403052: inhibitor of HRH3
CHEMBL40378: inhibitor of HRH3
CHEMBL1257573: inhibitor of HRH3
CHEMBL419654: inhibitor of HRH3
CHEMBL113030: antagonist of HRH3
CHEMBL404834: inhibitor of HRH3
CHEMBL271722: inhibitor of HRH3
CHEMBL257915: inhibitor of HRH3
CHEMBL280076: inhibitor of HRH3
CHEMBL1080090: inhibitor of HRH3
CHEMBL219757: inhibitor of HRH3
CHEMBL574615: inhibitor of HRH3
des-bromoaplysamine-1: inhibitor of HRH3
A-349821: inhibitor of HRH3
CHEMBL403264: inhibitor of HRH3
CHEMBL309600: inhibitor of HRH3
CHEMBL179578: inhibitor of HRH3
CHEMBL1096516: inhibitor of HRH3
UNII-4I9OVB1G7D: antagonist of HRH3
